Organism: Mus musculus
Source: miEAA, GO Annotations indirect mature

microRNAs (11):
mmu-miR-33-3p, mmu-miR-26a-5p, mmu-miR-223-3p, mmu-miR-17-5p, mmu-miR-33-5p, mmu-miR-425-5p, mmu-miR-144-3p, mmu-miR-340-5p, mmu-miR-9-5p, mmu-miR-758-3p, mmu-miR-301b-3p

microRNA set: signal release (GO:0023061)
